Organism: Rattus norvegicus
Source: Alliance of Genome Resources disease annotations
Evidence codes: IEA electronic annotation

Associated genes (2):
- Cdk18 (cyclin-dependent kinase 18): implicated via orthology, IEA based on PHO85 (Sce)
- Cdk5 (cyclin-dependent kinase 5): implicated via orthology, IEA based on CDK5 (Hsa), PHO85 (Sce)

Disease: lissencephaly 7 with cerebellar hypoplasia
A lissencephaly characterized by lack of psychomotor development, facial dysmorphism, arthrogryposis, and early-onset intractable seizures resulting in death in infancy that has material basis in homozygous or compound heterozygous mutation in the CDK5 gene on chromosome 7q36.1.
Identifier: DOID:0112231
Synonyms: CDK5-RELATED CONDITION; LIS7
Parent terms: is a lissencephaly; is a autosomal recessive disease; is a cerebellar hypoplasia
